Organism: Homo sapiens
Source: DisGeNET, all sources
Class: Finding

Score 0.1 to 0.3 (6):
- CTBP1 (C-terminal binding protein 1)
- LETM1 (leucine zipper and EF-hand containing transmembrane protein 1)
- WHCR (Wolf-Hirschhorn syndrome)
- NSD2 (nuclear receptor binding SET domain protein 2)
- CPLX1 (complexin 1)
- FGFRL1 (fibroblast growth factor receptor like 1)

Disease: Abnormal sternal ossification
UMLS: C1860243
